# 5-Benzyloxytryptamine

Organism: Homo sapiens
Source: DSigDB
Evidence: PubChem bioassay activity

Targets (2):
- HTR5A (5-hydroxytryptamine receptor 5A)
- EHMT2 (euchromatic histone lysine methyltransferase 2): Potency 50.1187 uM
